# IDI2

Organism: Homo sapiens
Source: Harmonizome dataset Pathway Commons Protein-Protein Interactions
Set type: interacting protein
Association: protein-protein associations from low-throughput or high-throughput protein-protein interaction data
Measurement: association by data aggregation

isopentenyl-diphosphate delta isomerase 2.  (NCBI Entrez Gene Database, 91734)

Genes (62):
HDAC4, MED23, HSF4, YY1, DNAH9, KIF13B, LPAR4, ZNF443, PCDH9, CACNA1A, SMO, NKRF, UTP6, SPEN, ERCC5, EIF4ENIF1, LPAR2, ATF7, WNK4, MTMR6, SENP7, PLPP3, E2F3, WDR35, LSM1,
UBC, TRIB3, ZMYND8, BCL11A, DROSHA, CSMD1, PANX3, EIF2AK3, SIN3A, TBL1XR1, EHMT1, WNT16, POU2F3, ARHGAP35, HDAC9, TNFRSF8, NCOR2, ARID1A, HNF1A, OSBPL1A, PARP12, KMT2B, PPARGC1A, TRAF3IP3, SPTLC2,
EPHB6, EBF1, HDAC5, BCL6, KDM2A, DDX6, MAPK8IP3, ARNT2, HELZ2, SAE1, OLA1, ELF1

Link: http://www.ncbi.nlm.nih.gov/gene/91734
